Gene list: PMC8440634-41598 2021 97115 MOESM1 ESM.docx-0-KDR KDR
Species: Homo sapiens
Database: Enrichr library Rummagene kinases
Study: PMC8440634
Set type: gene sets mined from supplementary tables of open-access papers
Resource: https://rummagene.com/

Genes (19):
- ABCG2 (ATP binding cassette subfamily G member 2 (JR blood group))
- ADRB2 (adrenoceptor beta 2)
- ALOX5 (arachidonate 5-lipoxygenase)
- BCL2L1 (BCL2 like 1)
- BIRC5 (baculoviral IAP repeat containing 5)
- CASP9 (caspase 9)
- CDK1 (cyclin dependent kinase 1)
- E2F1 (E2F transcription factor 1)
- GJA1 (gap junction protein alpha 1)
- IGFBP3 (insulin like growth factor binding protein 3)
- IL2 (interleukin 2)
- IL2RA (interleukin 2 receptor subunit alpha)
- MAPK8 (mitogen-activated protein kinase 8)
- NOS3 (nitric oxide synthase 3)
- NQO1 (NAD(P)H quinone dehydrogenase 1)
- PARP1 (poly(ADP-ribose) polymerase 1)
- RARA (retinoic acid receptor alpha)
- RASSF1 (Ras association domain family member 1)
- TOP1 (DNA topoisomerase I)
